fatty acid metabolic process
Rattus norvegicus, Gene Ontology annotations

The chemical reactions and pathways involving fatty acids, aliphatic monocarboxylic acids liberated from naturally occurring fats and oils by hydrolysis.

Identifier: GO:0006631
Synonyms: fatty acid metabolism
Parent terms: is a lipid metabolic process; is a monocarboxylic acid metabolic process
Child terms with annotated genes: very long-chain fatty acid metabolic process (34); long-chain fatty acid metabolic process (136); fatty acid biosynthetic process (118); fatty acid catabolic process (90); lipoate metabolic process (2); lipoxygenase pathway (11); fatty acid oxidation (88); unsaturated fatty acid metabolic process (134); short-chain fatty acid metabolic process (15); medium-chain fatty acid metabolic process (16); methyl-branched fatty acid metabolic process (4)
Aspect: biological process
Evidence codes: IBA biological aspect of ancestor; IDA direct assay; IEA electronic annotation; IEP expression pattern; IMP mutant phenotype; ISO sequence orthology; ISS sequence or structural similarity; TAS traceable author statement

Genes annotated directly (29):
- Ppara (peroxisome proliferator activated receptor alpha): acts upstream of or within, ISO | involved in, IMP PMID:12600885; IMP PMID:12853447; IMP PMID:16183630; IEA
- Th (tyrosine hydroxylase): involved in, IEP PMID:21071351
- Fabp2 (fatty acid binding protein 2): acts upstream of or within, ISO | involved in, IDA PMID:11729182
- Crem (cAMP responsive element modulator): involved in, IEP PMID:14534319
- Lipc (lipase C, hepatic type): involved in, IDA PMID:10734075
- Fa2h (fatty acid 2-hydroxylase): acts upstream of or within, ISO | involved in, IEA
- Fabp3 (fatty acid binding protein 3): involved in, IEP PMID:3036869
- Cpt1a (carnitine palmitoyltransferase 1A): involved in, IDA PMID:24222496; IEP PMID:30851372; IEP PMID:31639005; IBA
- Fabp4 (fatty acid binding protein 4): involved in, IDA PMID:9425108
- Them4 (thioesterase superfamily member 4): involved in, ISS; IBA; ISO
- Acnat2 (acyl-coenzyme A amino acid N-acyltransferase 2): involved in, ISS; IBA
- Naaa (N-acylethanolamine acid amidase): involved in, IEA; ISS; ISO
- Pparg (peroxisome proliferator-activated receptor gamma): involved in, TAS PMID:10438514
- Cyp4a8 (cytochrome P450, family 4, subfamily a, polypeptide 8): involved in, IDA PMID:11139583; IEA
- Cd36l1 (CD36 molecule like 1): involved in, IMP PMID:11175782; IDA PMID:11729182
- Crat (carnitine O-acetyltransferase): involved in, IDA PMID:15155769; IEA
- Cd36 (CD36 molecule): involved in, IMP PMID:11175782; IDA PMID:11729182
- Echdc3 (enoyl CoA hydratase domain containing 3): involved in, IMP PMID:11009615
- Acsl4 (acyl-CoA synthetase long-chain family member 4): involved in, IDA PMID:9096315
- Cpt1b (carnitine palmitoyltransferase 1B): involved in, IDA PMID:24222496; IBA
- LOC134486712 (platelet glycoprotein 4-like): involved in, IMP PMID:11175782; IDA PMID:11729182
- Acsl5 (acyl-CoA synthetase long-chain family member 5): involved in, TAS PMID:9722683; IEA
- Sc5d (sterol-C5-desaturase): involved in, TAS PMID:12606372
- Acadsb (acyl-CoA dehydrogenase, short/branched chain): involved in, TAS PMID:8660691; ISS; ISO
- Acsl1 (acyl-CoA synthetase long-chain family member 1): involved in, IMP PMID:17028193; IEA
- Faah (fatty acid amide hydrolase): involved in, IMP PMID:17545313
- Mecr (mitochondrial trans-2-enoyl-CoA reductase): involved in, IBA; ISO; ISS PMID:12654921
- Acox2 (acyl-CoA oxidase 2): involved in, IEP PMID:8947475; IEA
- Lipa (lipase A, lysosomal acid type): acts upstream of or within, ISO | involved in, IDA PMID:10419291

Genes annotated directly: involved in, IEA (25):
Acad9, Acat2, Acot1, Acot11, Acot12, Acot2, Acot7, Acox1, Acox3, Acoxl, Acsl6, Amacr, Asah1, Cryl1, Cyp2e1, Cyp4a2, Cyp4a2l1, Cyp4a3, Cyp4v3, Ehhadh, Hadh, Hadha, Peds1, Phyh, Ppard

Genes annotated directly: acts upstream of or within, ISO (20):
- Acsbg2 (acyl-CoA synthetase bubblegum family member 2)
- Ankrd23 (ankyrin repeat domain 23)
- Apoe (apolipoprotein E)
- Arv1 (ARV1 fatty acid homeostasis modulator)
- Blvra (biliverdin reductase A)
- Ccdc3 (coiled-coil domain containing 3)
- Ccdc92 (coiled-coil domain containing 92)
- Ccdc93 (CCC complex scaffolding subunit CCDC93)
- Fabp1 (fatty acid binding protein 1)
- Filip1l (filamin A interacting protein 1-like)
- Gpam (glycerol-3-phosphate acyltransferase, mitochondrial)
- Gpat4 (glycerol-3-phosphate acyltransferase 4)
- Mcrip2 (MAPK regulated co-repressor interacting protein 2)
- Ndufs6 (NADH:ubiquinone oxidoreductase subunit S6)
- Prkar2b (protein kinase cAMP-dependent type II regulatory subunit beta)
- Scp2 (sterol carrier protein 2)
- Slc27a4 (solute carrier family 27 member 4)
- Snca (synuclein alpha)
- Tnxb (tenascin XB)
- Ucp3 (uncoupling protein 3)

Genes annotated directly: involved in, IBA (10):
Acbd5, Decr2, Dbi, Dbil5, LOC102553848, Acbd4, Baat, Acbd5l1, Hsd17b10, Acsf2

Genes annotated directly: involved in, ISO (7):
Ugt1a8 Pnpla8 Aoah Cyp4f40 Ggt5 Enpp1 Ggt1

Genes annotated directly: involved in, IEA; ISO (6):
Acsf3, Angptl3, Hacl1, Fasn, Alkbh7, Cyp1a1

Genes annotated directly: involved in, ISS; ISO (5):
- Sgpl1 (sphingosine-1-phosphate lyase 1)
- Crot (carnitine O-octanoyltransferase)
- Per2 (period circadian regulator 2)
- Lpl (lipoprotein lipase)
- Abcb11 (ATP binding cassette subfamily B member 11)

Shown not to apply (1):
- Cpt1c (carnitine palmitoyltransferase 1c): involved in, IDA PMID:24222496

Further genes annotated to more specific terms (256):
AABR07054614.1, Abcc9, Abcd1, Abcd2, Abcd3, Abhd1, Abhd2, Abhd3, Acaa1a, Acaa1b, Acaa2, Acaca, Acacb, Acad10, Acad11, Acad8, Acadl, Acadm, Acads, Acadvl, Acat1, Acly, Acot3, Acot4, Acot5,
Acot8, Acot9, Acsbg1, Acsbg3, Acsl3, Acsm1, Acsm2, Acsm3, Acsm4, Acsm5, Acss1, Acss2, Adh4, Adh5, Adh7, Adipoq, Adipor1, Adtrp, Ahr, Aig1, Akr1b1, Akr1b7, Akr1c12, Akr1c12l1, Akr1c13,
Akr1c14, Akr1c19, Akr1c2, Akr1c3, Akr1c8, Aldh1l2, Alox12, Alox12b, Alox12e, Alox15, Alox15b, Alox5, Alox5ap, Aloxe3, Armc5, Asah2, Atp6v1b1, Auh, Bdh2, Bdkrb1, C1qtnf9, Cbr4, Cd74, Ces1a, Ces1c,
Ces1d, Ces1dl1, Ces1e, Ces1f, Ces2h, Cesl1, Comt, Cp, Cpt2, Cthrc1, Cygb, Cyp1a2, Cyp1b1, Cyp2a1, Cyp2a2, Cyp2a3, Cyp2b1, Cyp2b12, Cyp2b14, Cyp2b15, Cyp2b2, Cyp2b21, Cyp2b3, Cyp2c11, Cyp2c12,
Cyp2c13, Cyp2c22, Cyp2c23, Cyp2c24, Cyp2c55, Cyp2c6, Cyp2c6v1l1, Cyp2c7, Cyp2c7l1, Cyp2d1, Cyp2d2, Cyp2d3, Cyp2d4, Cyp2d5, Cyp2f4, Cyp2g1, Cyp2j3, Cyp2j4, Cyp2s1, Cyp2t1, Cyp2u1, Cyp4a1, Cyp4b1, Cyp4f1, Cyp4f18,
Cyp4f4, Dagla, Daglb, Decr1, Dld, Ech1, Echdc1, Echdc2, Echs1, Eci1, Eci2, Elovl1, Elovl2, Elovl3, Elovl4, Elovl5, Elovl6, Elovl7, ENSRNOG00000070521, Ephx1, Ephx2, Etfa, Etfb, Etfdh, Fads1,
Fads2, Fads2b, Fads3, Gcdh, Gpx1, Gpx4, Gsta1, Gsta2, Gstm1, Gstm2, Gstm4, Gstm7, Gstp1, Hacd1, Hacd2, Hacd3, Hacd4, Hacl2, Hadhb, Hao1, Hao2, Hnf1a, Hpgd, Hpgds, Hsd17b12,
Hsd17b4, Hsd17b8, Ivd, Lep, Lias, Lipe, Lipg, LOC103691092, LOC120098584, LOC134485234, Lpin1, Lpin2, Ltc4s, Mapk14, Mapk3, Mcat, Mgll, Mgst3, Mif, Mlycd, Mtln, Myo5a, Ndufab1, Olah, Oxsm,
Pam, Pcca, Pccb, Pdpn, Pecr, Pex13, Pex2, Pex5, Pex7, Pla2g10, Pla2g1b, Pla2g2f, Pla2g3, Pla2g4a, Pla2g4f, Plp1, Pnlip, Pnliprp1, Pnliprp2, Pnpla3, Podn, Por, Ppargc1a, Prkaa1, Prxl2b,
Ptgds, Ptges, Ptges2, Ptges3, Ptges3l, Ptges3l1, Ptgis, Ptgr1, Ptgr2, Ptgs1, Ptgs2, Qki, Scd, Scd2, Scd3, Scd4, Sco1, Sesn2, Sigmar1, Slc25a17, Slc27a1, Slc27a2, Slc27a3, Slc27a5, Slc27a6,
Sphk1, Tbxas1, Tecr, Tecrl, Tmem135, Tnfrsf1a
